Organism: Macaca mulatta
Source: Gene Ontology annotations
Aspect: molecular function
Further genes annotated only to more specific terms: 582
Evidence codes: IEA electronic annotation

Genes annotated directly (1):
- PKD2L1 (polycystin 2 like 1, transient receptor potential cation channel): contributes to, IEA

Genes annotated directly: enables, IEA (16):
SLC30A4, SLC29A4, SLC30A5, SLC30A1, TRPM1, SLC30A9, SLC30A8, SLC30A2, GRIN2A, SLC30A7, SLC41A1, SLC41A3, SLC30A6, SLC41A2, SLC30A10, SLC30A3

GO term: monoatomic cation transmembrane transporter activity
Enables the transfer of cation from one side of a membrane to the other.
Identifier: GO:0008324
Synonyms: transmembrane cation transporter activity
Parent terms: is a monoatomic ion transmembrane transporter activity
Child terms with annotated genes: monoatomic cation channel activity (321); proton transmembrane transporter activity (164); solute:monoatomic cation symporter activity (103); ATPase-coupled monoatomic cation transmembrane transporter activity (53); monoatomic cation efflux transmembrane transporter activity (1); metal ion transmembrane transporter activity (413); amino acid:monoatomic cation antiporter activity (4)
